Compound: TRIPARANOL
Species: Homo sapiens
Database: Probes & Drugs

Targets (7):
- DHCR24 (24-dehydrocholesterol reductase): inhibitor; drug target
- EBP (EBP cholestenol delta-isomerase): biochemical pActivity 7.96
- FFP: biochemical pActivity 4.25
- KCNH6 (potassium voltage-gated channel subfamily H member 6): biochemical pActivity 8.7
- REP: biochemical pActivity 5.15
- RORC (RAR related orphan receptor C): biochemical pActivity 4.65
- SIGMAR1 (sigma receptor chaperone 1): biochemical pActivity 8.1
